Relations of Homo sapiens APOO in MSigDB transcription factor motif sets, through Pathway Commons

APOO has its expression controlled by GATA1; IL10; LEF1; MEIS1; REPIN1; RFX1; TGIF1; VDR.